GO term: mitochondrial protein processing
Species: Mus musculus
Database: Gene Ontology annotations
Description: The peptide cleavage of mitochondrial proteins, including cleavage contributing to their import.
Identifier: GO:0034982
Parent terms: is a protein processing
Aspect: biological process
Evidence codes: IBA biological aspect of ancestor; IDA direct assay; IEA electronic annotation; IGI genetic interaction; IMP mutant phenotype; ISO sequence orthology; ISS sequence or structural similarity

Genes annotated directly (10):
- Stoml2 (stomatin (Epb7.2)-like 2): involved in, IMP PMID:19360003
- Spg7 (SPG7, paraplegin matrix AAA peptidase subunit): involved in, IBA; IEA; ISO
- Pmpca (peptidase (mitochondrial processing) alpha): involved in, IEA; ISO
- Pmpcb (peptidase (mitochondrial processing) beta): involved in, IEA; ISO
- Parl (presenilin associated, rhomboid-like): involved in, IEA; ISO
- Afg3l2 (AFG3-like AAA ATPase 2): acts upstream of or within, IDA PMID:19656850; IGI with Afg3l1 PMID:20038678 | involved in, IBA; IEA; ISO
- Oma1 (OMA1 zinc metallopeptidase): acts upstream of or within, IMP PMID:20038678 | involved in, IDA PMID:24550258; IDA PMID:24719224; ISS; IEA; 1 more
- Afg3l1 (AFG3-like AAA ATPase 1): acts upstream of or within, IDA PMID:19656850; IGI with Afg3l2 PMID:20038678 | involved in, IBA; IEA
- Atp23 (ATP23 metallopeptidase and ATP synthase assembly factor homolog): involved in, IBA
- Yme1l1 (YME1-like 1 (S. cerevisiae)): involved in, IMP PMID:27495975; IEA; ISO
